GO term: protein storage
Species: Homo sapiens
Database: Gene Ontology annotations
Description: The accumulation and maintenance in cells of proteins. Protein reserves can be accumulated during early developmental stages for mobilization and utilization at later stages of development.
Identifier: GO:0140089
Parent terms: is a nutrient storage
Aspect: biological process
Evidence codes: IDA direct assay; IEA electronic annotation; ISS sequence or structural similarity

Genes annotated directly (5):
- NLRP5 (NLR family pyrin domain containing 5): involved in, ISS
- PADI6 (peptidyl arginine deiminase 6): involved in, IDA PMID:37922900; IEA
- OOEP (oocyte expressed protein): involved in, ISS
- KHDC3L (KH domain containing 3 like, subcortical maternal complex member): involved in, ISS
- TLE6 (TLE family member 6, subcortical maternal complex member): involved in, IDA PMID:37922900; IEA
